Phenotype: body posture wavelength increased
Species: Caenorhabditis elegans
Database: WormBase phenotype annotations
Description: Animals exhibit variations in body posture caused by an increase in the distance between repeating units of a wave pattern compared to control animals. In C. elegans, characteristic sinusoidal body posture is sinusoidal.
Identifier: WBPhenotype:0002296
Parent terms: is a body posture wavelength variant

Genes whose perturbation gives this phenotype (89):
- 21ur-13027 (ncRNA): (allele) WBPaper00043908
- 21ur-14233 (ncRNA): (allele) WBPaper00043908
- acr-2 (Acetylcholine receptor subunit beta-type acr-2): (allele) WBPaper00043908
- acr-7 (Acetylcholine receptor subunit alpha-type acr-7): (allele) WBPaper00043908
- apb-1 (AP complex subunit beta): (allele) WBPaper00043908
- C02D4.9 (ncRNA): (allele) WBPaper00043908
- C15C8.6 (Serpentine Receptor, class Z): (allele) WBPaper00043908
- C15C8.8 (uncharacterized protein): (allele) WBPaper00043908
- C29E6.8 (ncRNA): (allele) WBPaper00043908
- daf-7 (Dauer larva development regulatory growth factor daf-7): (allele) WBPaper00043908
- dnc-1 (Dynactin subunit 1;Dynein associated protein domain-containing protein): (allele) WBPaper00043908
- dop-3 (Dopamine receptor 3): (allele) WBPaper00043908
- egl-1 (Programmed cell death activator egl-1): (allele) WBPaper00043908
- egl-10 (Regulator of G-protein signaling egl-10): (allele) WBPaper00043908
- egl-13 (HMG box domain-containing protein;Transcription factor egl-13): (allele) WBPaper00043908
- egl-14: (allele) WBPaper00043908
- egl-15 (Myoblast growth factor receptor egl-15;receptor protein-tyrosine kinase): (allele) WBPaper00043908
- egl-18 (Putative transcription factor egl-18): (allele) WBPaper00043908
- egl-2 (Potassium voltage-gated channel protein eag): (allele) WBPaper00043908
- egl-21 (Carboxypeptidase E): (allele) WBPaper00043908
- egl-24: (allele) WBPaper00043908
- egl-32: (allele) WBPaper00043908
- egl-33: (allele) WBPaper00043908
- egl-36 (Potassium voltage-gated channel protein egl-36): (allele) WBPaper00043908
- egl-37: (allele) WBPaper00043908
- egl-4 (cGMP-dependent protein kinase;cGMP-dependent protein kinase egl-4): (allele) WBPaper00043908
- egl-40: (allele) WBPaper00043908
- egl-44 (TEA domain-containing protein;Transcription enhancer factor-like protein egl-44): (allele) WBPaper00043908
- egl-46 (Transcription factor egl-46): (allele) WBPaper00043908
- egl-47 (putative G-protein coupled receptor egl-47): (allele) WBPaper00043908
- egl-49: (allele) WBPaper00043908
- egl-5 (Homeobox protein egl-5): (allele) WBPaper00043908
- egl-50: (allele) WBPaper00043908
- egl-6 (G-protein coupled receptors family 1 profile domain-containing protein): (allele) WBPaper00043908
- egl-7: (allele) WBPaper00043908
- ets-10 (ETS class transcription factor): (allele) WBPaper00043908
- F55A8.7: (allele) WBPaper00043908
- flp-12 (FMRF-Like Peptide): (allele) WBPaper00043908
- flp-13 (SPSAVPLIRF-amide): (allele) WBPaper00043908
- flp-16 (GQTFVRF-amide): (allele) WBPaper00043908
- flp-18 (SVPGVLRF-amide 3): (allele) WBPaper00043908
- flp-20 (FMRF-Like Peptide): (allele) WBPaper00043908
- flp-21 (GLGPRPLRF-amide): (allele) WBPaper00043908
- flp-25 (FMRF-Like Peptide): (allele) WBPaper00043908
- flp-33 (FMRF-Like Peptide): (allele) WBPaper00043908
- gpa-10 (Guanine nucleotide-binding protein alpha-10 subunit): (allele) WBPaper00043908
- gpa-11 (Guanine nucleotide-binding protein alpha-11 subunit): (allele) WBPaper00043908
- gpa-13 (Guanine nucleotide-binding protein alpha-13 subunit): (allele) WBPaper00043908
- gpa-14 (Guanine nucleotide-binding protein alpha-14 subunit): (allele) WBPaper00043908
- gpa-15 (Guanine nucleotide-binding protein alpha-15 subunit): (allele) WBPaper00043908
- gpa-17 (G Protein, Alpha subunit): (allele) WBPaper00043908
- gpa-5 (Guanine nucleotide-binding protein alpha-5 subunit): (allele) WBPaper00043908
- gpa-7 (Guanine nucleotide-binding protein alpha-7 subunit): (allele) WBPaper00043908
- gpa-8 (Guanine nucleotide-binding protein alpha-8 subunit): (allele) WBPaper00043908
- gpa-9 (Guanine nucleotide-binding protein alpha-9 subunit): (allele) WBPaper00043908
- gpb-2 (Guanine nucleotide-binding protein subunit beta-2): (allele) WBPaper00043908
- ins-16 (INSulin related): (allele) WBPaper00043908
- K11G12.9 (ncRNA): (allele) WBPaper00043908
- lev-8 (AcetylCholine Receptor): (allele) WBPaper00043908
- mec-10 (Degenerin mec-10): (allele) WBPaper00043908
- mir-124 (ncRNA): (allele) WBPaper00043908
- mod-1 (Serotonin-gated chloride channel mod-1): (allele) WBPaper00043908
- nhr-95 (Nuclear Hormone Receptor family): (allele) WBPaper00043908
- nlp-14 (Neuropeptide-Like Protein): (allele) WBPaper00043908
- npr-10 (G-protein coupled receptors family 1 profile domain-containing protein): (allele) WBPaper00043908
- npr-12 (G-protein coupled receptors family 1 profile domain-containing protein): (allele) WBPaper00043908
- pkc-1 (Protein kinase C;Protein kinase C-like 1B): (allele) WBPaper00043908
- ser-1 (G-protein coupled receptors family 1 profile domain-containing protein): (allele) WBPaper00043908
- ser-2 (G-protein coupled receptors family 1 profile domain-containing protein;Tyramine receptor Ser-2): (allele) WBPaper00043908
- ser-5 (G-protein coupled receptors family 1 profile domain-containing protein): (allele) WBPaper00043908
- ser-6 (G-protein coupled receptors family 1 profile domain-containing protein): (allele) WBPaper00043908
- ser-7 (G-protein coupled receptors family 1 profile domain-containing protein): (allele) WBPaper00043908
- snf-11 (Transporter): (allele) WBPaper00043908
- sup-9 (Two pore potassium channel protein sup-9): (allele) WBPaper00043908
- T19A6.1 (PQ-loop repeat-containing protein 1): (allele) WBPaper00043908
- tbh-1 (Tyramine beta-hydroxylase): (allele) WBPaper00043908
- tdc-1 (Tyrosine decarboxylase): (allele) WBPaper00043908
- tph-1 (Biopterin-dependent aromatic amino acid hydroxylase family profile domain-containing protein): (allele) WBPaper00043908
- trpa-1 (Ion transport domain-containing protein;Transient receptor potential cation channel subfamily A member 1 homolog): (allele) WBPaper00043908
- trpa-2 (Ion_trans domain-containing protein): (allele) WBPaper00043908
- trpl-2 (Ion_trans domain-containing protein): (allele) WBPaper00043908
- tyra-3 (G-protein coupled receptors family 1 profile domain-containing protein): (allele) WBPaper00043908
- unc-108 (Ras-related protein Rab-2): (allele) WBPaper00043908
- unc-31 (Calcium-dependent secretion activator): (allele) WBPaper00043908
- unc-79 (Uncoordinated protein 79): (allele) WBPaper00043908
- unc-80 (Protein unc-80): (allele) WBPaper00043908
- unc-86 (Transcription factor unc-86): (allele) WBPaper00043908
- Y39B6A.87: (allele) WBPaper00043908
- ZK1290.18 (ncRNA): (allele) WBPaper00043908
